# congenital disorder of glycosylation Ij

Organism: Rattus norvegicus
Source: Rat Genome Database disease ontology annotations
Evidence codes: ISO sequence orthology

A congenital disorder of glycosylation I that is characterized by hypotonia, intractable seizures, developmental delay, microcephaly and severe fetal hypokinesia and has material basis in homozygous or compound heterozygous mutation in the DPAGT1 gene, which encodes UDP-GlcNAc:dolichyl-phosphate N-acetylglucosamine phosphotransferase, on chromosome 11q23.

Genes annotated directly (1):
- Dpagt1 (dolichyl-phosphate N-acetylglucosaminephosphotransferase 1): ISO from CTD; ISO from OMIM; ISO from ClinVar PMID:18414213

Identifier: DOID:0080562
Synonyms: CDG1J; CDG Ij; CDGIj; congenital disorder of glycosylation 1j; congenital disorder of glycosylation type 1J; congenital disorder of glycosylation, type IJ
Parent terms: is a congenital disorder of glycosylation type I; is a autosomal recessive disease
